BIOCARTA_ALK_PATHWAY
Rattus norvegicus, MSigDB C2, Enrichment Map gene sets

Note: members projected from human orthologs

Genes (36):
Tgfb2 Tgfb3 Dvl1 Wnt1 Hnf1a Fzd1 Bmpr2 Map3k7 Bmp2 Tgfbr1 Nppa Gata4 Bmp10 Nkx2-5 Tgfbr3 Tgfbr2 Apc Rfc1 Smad6 Chrd Atf2 Tgfb1 Mef2c Bmpr1a Smad4
Smad1 Bmp7 Axin1 Nog Bmp4 Bmp5 Acvr1 Myl2 Gsk3b Smad5 Ctnnb1
